Phenotype: enlarged melanosome
Species: Mus musculus
Database: Mouse Genome Informatics, Mammalian Phenotype annotations of single-gene genotypes
Description: greater than average size of the tissue-specific, membrane-bounded cytoplasmic organelle within which melanin pigments are synthesized and stored; giant melanosomes may become frequent in conditions of pathological melanogenesis
Identifier: MP:0030917
Synonyms: enlarged melanosomes; giant melanosomes; increased melanosome size; large melanosomes; macromelanosomes; oversized melanosomes
Parent terms: is a abnormal melanosome size

Genes whose perturbation gives this phenotype (1):
- Lyst (lysosomal trafficking regulator): Lyst<bg>/Lyst<bg> PMID:4697831
